Organism: Homo sapiens
Source: Enrichr library Rummagene kinases
Set type: gene sets mined from supplementary tables of open-access papers
Resource: https://rummagene.com/

Genes (19):
ADCY2, ADCY9, ADD3, AKAP11, CTNNA3, EGFR, EP300, ERBB2, HRAS, ITGA4, MAP3K4, MMP13, MMP16, MMP2, NRG3, PIK3R1, PRKCB, TMEFF2, WIPF1

Gene set: PMC6195962-12863 2018 679 MOESM8 ESM.docx-3-COL6A3 EGF EGFR FN1 ICAM1 LAMA1 LBP LEPR MMP9 MYH11 MYH3 MYH6 MYH7 MYH7B NGFR PDGFD EGFR
Study: PMC6195962
